Relations of Homo sapiens OR1A1 in curated interaction databases, through Pathway Commons

OR1A1 interacts with ACTA2 (BioGRID) [PMID 33961781]; EFHD1 (BioGRID) [PMID 33961781].